Organism: Homo sapiens
Source: Enrichr library DisGeNET
Set type: genes associated with a disease
Resource: https://www.disgenet.org

Genes (12):
APOL1, C1QL1, CFHR5, COL4A1, COL4A3, COL4A4, COL4A5, COL4A6, CRH, LAMA5, MYH9, NPHS2

Gene list: Familial hematuria
